# TOM1

Organism: Homo sapiens
Source: Harmonizome dataset Pathway Commons Protein-Protein Interactions
Set type: interacting protein
Association: protein-protein associations from low-throughput or high-throughput protein-protein interaction data
Measurement: association by data aggregation

target of myb1 (chicken). This gene was identified as a target of the v-myb oncogene. The encoded protein shares its N-terminal domain in common with proteins associated with vesicular trafficking at the endosome. It is recruited to the endosomes by its interaction with endofin. Several alternatively spliced transcript variants encoding different isoforms have been found for this gene. [provided by RefSeq, Oct 2008] (NCBI Entrez Gene Database, 10043)

Genes (494):
ABR, ACAP2, ACOT11, ACTN4, ADAM10, ADRM1, AGK, AHNAK, AIDA, AKT1S1, ANKRD11, ANXA1, ANXA11, ANXA2, ANXA3, ANXA4, ANXA5, ANXA6, ANXA7, ANXA9, AP1G1, AP1M2, AP2A1, AP2B1, AP3D1,
APP, ARAP1, ARCN1, ARF1, ARF4, ARHGAP35, ARHGAP8, ARHGEF10L, ARL1, ARL2, ARL6IP1, ARL8A, ASAH1, ASPSCR1, ATG5, ATG7, ATM, ATP6V0C, ATP6V0D1, ATP6V1A, ATP6V1B2, ATP6V1C1, ATP6V1C2, ATP6V1D, ATP6V1E1,
ATP6V1G1, ATP6V1H, BAZ1A, BAZ1B, BCAP29, BCAP31, BCCIP, BET1, BIN1, BLOC1S5, BLOC1S6, CAB39, CACYBP, CADPS2, CALR, CANX, CASK, CCDC50, CCND1, CDC42, CDC42BPB, CDC5L, CDIPT, CDK1, CDK4,
CDK5, CENPV, CFL1, CHD3, CHD4, CHMP1A, CHMP1B, CHMP2A, CHMP5, CHP1, CISD2, CKAP5, CLTA, CLTC, CNN2, CNPY3, COG3, COG4, COMMD3, COPB1, COPB2, COPE, COPG1, COPZ1, CPNE1,
CPNE3, CSNK1A1, CSNK2A2, CTNNB1, CTNND1, DCTN2, DCTN3, DGKK, DGKQ, DIAPH1, DIAPH2, DIDO1, DNM2, DNMBP, DOCK1, DOCK5, DOCK6, DST, DUSP3, DYNC1H1, DYNC1I2, DYNC1LI2, ECSIT, EEA1, EHD1,
EHD4, EIF2B1, EIF2B2, EIF2B3, EIF2B4, EIF2B5, EIF2D, ELMO3, EPB41L2, EPHA2, EPS8, EPS8L2, EPS8L3, ERGIC1, ERGIC3, ERLIN1, ERLIN2, EXOC1, EXOC2, EXOC3, EXOC4, EXOC5, EXOC6, EXOC7, EXOC8,
EXOSC4, FGD4, FLNB, FLOT1, FNBP1L, FRMPD3, GAA, GARS1, GBF1, GDI2, GIGYF2, GLYR1, GNA11, GNAI1, GNAI2, GNAI3, GNAS, GNB1, GOLIM4, GOLPH3, GOPC, GOSR1, GOSR2, GPRC5A, GRB2,
GRIPAP1, GSK3B, H1-4, HACL2, HCFC1, HGS, HLA-C, HNF4A, HOOK1, HSPA1B, HTT, IL1R1, ILKAP, IPCEF1, IQGAP1, IQGAP2, IQGAP3, IST1, JAK1, KIF1A, KIF20B, KIF2A, KIF4A, KIF5B, KIFC1,
KLC1, KLC2, KLC4, LAMP1, LGMN, LGR5, LIN7C, LMO7, LRCH4, LRP10, MAD2L1, MAP2K3, MAP2K4, MAPK1, MAPK14, MAPK3, MAPK7, MAPK8, MAPK8IP3, MAPKAPK3, MAPRE1, MARK2, MCM2, ME1, MOSPD2,
MTOR, MVP, MYH9, MYO6, MYO7B, MYOF, NAPG, NCAPG, NEDD4, NIBAN2, NRAS, NRBP1, NSF, NSMCE3, NUDC, NUP50, OSBP, OSBPL10, PDCD4, PDCD6, PDCD6IP, PDS5A, PDS5B, PGAM5, PHB1,
PHB2, PIK3C2B, PIK3R1, PIN1, PITPNA, PITPNB, PKN2, PLA2G4A, PLA2G4B, PLEC, PLEK2, PLEKHA2, PLEKHA5, PLEKHA7, PLEKHF2, PLEKHG3, PLEKHH1, PLIN3, PLS1, PPM1A, PPP1CA, PPP1CB, PPP1R7, PPP1R9B, PPP2CA,
PPP4R3A, PPP5C, PRAF2, PRKAB1, PRKAG1, PRKAR2A, PRKCD, PRKDC, PRKN, PSEN1, PTBP2, PTK2, PTP4A1, PTPN1, RAB10, RAB11B, RAB13, RAB14, RAB17, RAB18, RAB19, RAB1A, RAB21, RAB23, RAB2A,
RAB33B, RAB35, RAB3GAP1, RAB43, RAB5A, RAB5B, RAB5C, RAB6A, RAB7A, RAB8A, RAB9A, RABAC1, RABEP1, RABL3, RABL6, RAC1, RACGAP1, RACK1, RALA, RALB, RAN, RANBP1, RANBP17, RANGAP1, RAP1A,
RAP1GDS1, RAP2B, RAPGEF4, RASL11A, RBX1, RHEB, RHOA, RHOT1, RHOT2, RIF1, RIMS1, RINT1, RMND1, RPS27, RPS6KA5, RRAS2, RSF1, RSU1, RTN3, SACM1L, SAR1A, SCAMP1, SCAMP2, SCAMP3, SCARB2,
SCFD1, SCFD2, SCP2, SDF4, SEC22B, SEC23A, SEC31A, SEC61A1, SEC61B, SEL1L, SEPTIN10, SEPTIN11, SEPTIN14, SEPTIN2, SEPTIN7, SEPTIN8, SEPTIN9, SFT2D3, SGK3, SHB, SIGMAR1, SKP1, SLC25A33, SLC30A9, SMAD2,
SMAD4, SMC1A, SMC2, SMC3, SMC4, SNAP23, SNF8, SNPH, SNX1, SNX12, SNX13, SNX14, SNX2, SNX3, SNX4, SNX5, SPECC1L, SPTBN1, SSBP2, STAG1, STAM, STAMBPL1, STARD10, STARD5, STAT1,
STAT3, STEAP3, STOML2, STX12, STX16, STX17, STX18, STX3, STX4, STX5, STXBP2, STXBP3, SWAP70, SYK, SYNE2, SYNJ2BP, TAGLN2, TAP1, TAP2, TBC1D4, TBCD, TEC, TFRC, TJP1, TJP2,
TLN1, TLN2, TM9SF1, TMED10, TNFAIP8, TOLLIP, TOM1L1, TP53BP2, TPX2, TRAPPC3, TRAPPC4, TRIM24, TRIM28, TRRAP, TSG101, TXLNA, TXLNG, UBC, UBE2D1, UCHL3, UHRF1, ULK3, UNC93B1, URGCP, USE1,
USH1C, USP8, USP9X, VAC14, VAMP3, VAMP7, VAMP8, VAPA, VAPB, VASP, VAV2, VCP, VIPAS39, VPS16, VPS18, VPS25, VPS26A, VPS28, VPS29, VPS33A, VPS33B, VPS35, VPS36, VPS37B, VPS4A,
VPS4B, VPS51, VTA1, VTI1A, WASF2, WASHC2A, WASL, WDR12, XPO4, XPO7, XPOT, YAP1, ZFPL1, ZFYVE1, ZFYVE16, ZNF512B, ZW10, ZWILCH, ZWINT

Link: http://www.ncbi.nlm.nih.gov/gene/10043
